stomach glandular region lumen
Mus musculus, Alliance of Genome Resources curated wild-type expression

Identifier: EMAPA:18383
Parent terms: part of stomach glandular region; part of stomach lumen
Aspect: anatomical structure

Genes expressed here (1):
- Akr1c6 (aldo-keto reductase family 1, member C6): (TS23, RNA in situ) PMID:21267068
